Organism: Homo sapiens
Source: Harmonizome dataset GO Biological Process Annotations 2025
Set type: biological process
Association: gene-biological process associations from curated gene annotations
Measurement: association by literature curation

Genes (17):
- CYFIP1 (cytoplasmic FMR1 interacting protein 1)
- TPM1 (tropomyosin 1)
- ARFIP2 (ARF interacting protein 2)
- RNASE1 (ribonuclease A family member 1, pancreatic)
- CARMIL1 (capping protein regulator and myosin 1 linker 1)
- PLEKHA1 (pleckstrin homology domain containing A1)
- CSF1R (colony stimulating factor 1 receptor)
- AIF1 (allograft inflammatory factor 1)
- CCR7 (C-C motif chemokine receptor 7)
- PIP5K1A (phosphatidylinositol-4-phosphate 5-kinase type 1 alpha)
- PLEK (pleckstrin)
- AIF1L (allograft inflammatory factor 1 like)
- INPP5K (inositol polyphosphate-5-phosphatase K)
- CCL21 (C-C motif chemokine ligand 21)
- ARF6 (ARF GTPase 6)
- LIMA1 (LIM domain and actin binding 1)
- CORO1B (coronin 1B)

Set: ruffle organization
A process that is carried out at the cellular level which results in the assembly, arrangement of constituent parts, or disassembly of a ruffle, a projection at the leading edge of a crawling cell. (Gene Ontology, GO_0031529)
Link: http://amigo.geneontology.org/amigo/term/GO:0031529
